Relations of Homo sapiens ZNF343 in curated interaction databases, through Pathway Commons

ZNF343 interacts with ACTN3 (IntAct/BioGRID) [PMID 32296183]; APP (BioGRID) [PMID 21832049]; BFSP2 (IntAct/BioGRID) [PMID 32296183]; CCDC125 (IntAct/BioGRID) [PMID 32296183]; FAM90A1 (IntAct/BioGRID) [PMID 32296183]; HUNK (IntAct) [PMID 35914814]; JRK (IntAct/BioGRID) [PMID 32296183]; KLC4 (IntAct/BioGRID) [PMID 32296183]; MOV10 (BioGRID) [PMID 22658674]; NEK6 (IntAct/BioGRID) [PMID 32296183]; NME7 (IntAct/BioGRID) [PMID 32296183]; NUDT22 (IntAct/BioGRID) [PMID 32296183]; NXF1 (IntAct/BioGRID) [PMID 32296183]; PAX9 (IntAct/BioGRID) [PMID 32296183]; RAD51D (IntAct/BioGRID) [PMID 32296183]; RUNX1T1 (IntAct/BioGRID) [PMID 32296183]; SDCBP (IntAct/BioGRID) [PMID 32296183]; SPRED1 (IntAct) [PMID 32814053]; STK16 (IntAct/BioGRID) [PMID 32296183]; TEPSIN (IntAct/BioGRID) [PMID 32296183]; TRIM41 (IntAct/BioGRID) [PMID 32296183]; UBQLN1 (IntAct/BioGRID) [PMID 25416956]; USP20 (BioGRID) [PMID 32296183]; ZNF319 (IntAct/BioGRID) [PMID 32296183]; ZNF648 (IntAct/BioGRID) [PMID 32296183].
ZNF343 interacts with ZNF835 (IntAct/BioGRID) [PMID 32296183].